regulation of cytokine production involved in inflammatory response
Homo sapiens, miEAA, miRPathDB GO Biological process mature

microRNAs (3):
- hsa-miR-200a-3p
- hsa-miR-128-1-5p
- hsa-miR-662
